Gene list: Major Depressive Disorder
Species: Homo sapiens
Database: Enrichr library DisGeNET
Set type: genes associated with a disease
Resource: https://www.disgenet.org

Genes (511):
GRK5, LINC02210-CRHR1, MED12, SCD, HPSE, WFS1, KDR, HIF1A, ABCB1, ATF7IP, BDKRB2, DDIT4, DTNBP1, KMO, RAC1, RAPGEF5, MTHFR, STAR, ACSM1, LSAMP, MIR34C, TERT, TYK2, BMP7, CYP2D6,
OAS2, VIPR2, DBH, HTR3A, SST, ADRA2A, ELK3, HCLS1, SERPINE1, HSPA4, NOS1, BMP5, CCKAR, GLUL, MAPK1, PINK1, CALB2, KCNK2, SLC25A4, NOS3, UCN3, EGR1, SIGLEC7, ADRA1A, HSPA12A,
BDNF-AS, ADRA2C, HSPA1A, DAOA, CHRFAM7A, ERBB3, SLC17A7, ACKR3, GABRA3, CRP, CCL24, KLF11, USP46, CRH, CHRNA4, FAAH, EDNRA, CNTNAP2, FGF2, HAT1, SLC6A2, CHRNA7, BDNF, HTR4, TMED2,
ZHX2, XBP1, CACNA1C, GRIK4, MET, C1QL1, NGFR, PARP15, CD9, PPP1R1B, TAAR6, SSTR5, MECP2, ABCC1, NGF, PDE4A, GNB1L, SAT1, RAPH1, GPM6A, MAP2K7, SRRT, NR4A2, DISC1, PTGS2,
NPAS2, NOTCH1, GAD1, ZNF326, MMP8, SLC22A16, VLDLR, MAOA, CUX1, HTR1A, SLC1A1, LMX1B, MTOR, SLC5A7, NR3C2, HTR1B, CLOCK, CSF2, SLC1A6, BMP1, ECT, TSNAX, APP, SLC2A1, FOS,
GALC, CRTC1, TBX21, FGF9, VDR, PSMB4, ARTN, TNFSF12, PON1, KYAT3, FMR1-IT1, RBFOX3, GCHFR, GMIP, BICC1, MARS1, S100B, CHRM3, OR10A4, AKAP8, NDUFV2, NFKB1, DUSP1, IL19, GRIN2B,
LHPP, ADCY5, SOD1, PDE4B, APAF1, GABBR2, ADCY7, SLC17A6, PLP1, CSNK1D, SLC1A2, REN, RGS4, BCL9, GSK3B, LDHA, AVP, VAMP2, PTPRR, ANKK1, TOMM40, TNF, DRD3, KHSRP, DLG4,
SLC25A6, PDE9A, PHOBS, PSMA7, PVALB, PPP1R9B, OLIG1, CCL2, CD34, JUND, CTLA4, PRKCB, MIR30E, EGF, CCND1, SLC6A4, GALR3, GABBR1, KALRN, IL2, EPHB2, DLG3, SLCO6A1, DCANP1, CNP,
CIT, ATOSB, CHRM2, NRP1, FGFR2, TFCP2, CSF2RB, CREB1, EMP1, MAOB, CORT, FGF13, CREM, PROKR2, MIR1202, WASF3, HTT, XDH, FOXD3, REEP5, POMC, S100A10, IRF7, EARS2, DNMT3B,
DST, IL2RA, JUNB, MAF, PSMD9, ACE, HOMER1, CBX5, MAP2K1, SMUG1, HLF, SGSM3, NCAM1, ATP7B, VIP, DVL3, LRP8, NUP98, CYP2C19, REM1, HSPA1L, EXOSC6, DLG2, MTG1, M6PR,
FADS1, CAT, MDM4, GRIA1, FTO, NRSN1, ADARB1, IL1A, TBC1D9, POU3F1, FREM3, EDEM1, QKI, DRD1, NCAN, ANK3, TAC1, NDUFV1, IFNL3, CRHR2, PLXNA3, PLCB4, GRM7, GDNF, CDH7,
JUN, PCNT, CYP1A2, CDK5, TDO2, UCN, IDO1, LTA, ZNF804A, PLG, HP, MORC1, GRM5, CHP1, PEX19, LEP, FKBP5, PDYN, TLR7, TSNAX-DISC1, TNFRSF1B, LPAR2, GRK2, ADRB3, HTR2A,
CDKN2A, FMR1, P2RX7, DNMT1, DEAF1, PEA15, RAF1, SCZD12, SIGMAR1, FOXP2, COMT, EGFR, MCTP2, TESC, NVL, SSTR4, PSIP1, MYT1L, ABI3BP, CXCL10, NRG1, HDAC5, OXTR, NPAS3, THOP1,
PER3, TRPC7, RELN, MDGA1, EIF4B, PHF21B, DDC, GNB3, SGK1, DRD2, IGFBP2, LRP1, IL1B, PSMD13, HTR2C, ARRB1, OXT, NEXMIF, GRM3, BP2, SLIT3, ENDOU, HSPA1B, DEFA1, WASF2,
VEGFA, PFKFB3, GRM8, TERC, KL, STMN1, CMYA5, MBD2, ADCY3, SLC1A3, IKBKE, GRIN2A, CYREN, GPX1, ANPEP, KPNA3, TH, NPY, NTF3, ACHE, ESR1, CFP, GJA1, ITIH1, ARSA,
PCLO, PRIMA1, CRHBP, NR3C1, GLT8D1, NRGN, IL2RB, MPO, PTX3, METTL3, DHH, CRHR1, SOX9, VGF, DEFA1B, TPH1, IL11, FOSB, GRM2, PER1, ADRB1, MAG, NEFL, SEC24C, F2R,
HTR3B, SNAP25, AANAT, EPHB1, GALR1, DNAH8, PRB1, ADAR, ALDH7A1, ENPEP, ISG20, GPR42, SIRT1, ZNF34, ELOVL5, GRIA4, WDR26, CXCR6, SLC38A7, NELL1, PROM1, PEBP1, CBLIF, CAMK2A, GFAP,
HCRT, NPY2R, FKBP4, TPH2, APRT, IFNA1, ZBTB16, ZBTB20, TRH, LAMC2, PDIA3, HSP90AA1, SLC18A2, NTM, GALR2, CNR1, GAD2, NANOS3, MAPK3, YWHAE, MOG, REST, BCL2, CTNND2, ITGA2B,
IFNG, KYNU, FADS2, OPRM1, GLRA3, SOD2, BRS3, GRIK3, IL20, NTSR1, TAL1, PDLIM5, EHD3, NTRK2, NTRK3, SLC6A15, SLC6A13, APOE, IFNA13, PLCB1, ADCYAP1R1, ESR2, ADRA2B, SOSTDC1, FGFR1,
TEF, MIR34B, GDE1, AMACR, GAL, NQO1, RNF41, PROK2, PAWR, CC2D1A, MDD1, ACR, SLC6A3, IL10, FABP2, MSH3, ALKBH5, CYP2C9, BCR, DRD4, IL6, GCH1, MAP2, TSPO, TNFSF12-TNFSF13,
TPPP, CRY1, ACP1, LRFN5, KYAT1, GRIA2, GPR50, PDE11A, IL24, MT-ND4, IL1R2
